microcephaly-micromelia syndrome
Xenopus laevis, Alliance of Genome Resources disease annotations

A syndrome that is characterized by intrauterine growth retardation (IUGR), marked microcephaly, craniosynostosis, and severe malformation of the limbs, especially the arms and that has material basis in homozygous mutation in the DONSON gene on chromosome 21q22. Biallelic mutation in the DONSON gene can also cause microcephaly, short stature, and limb abnormalities, a less severe disorder.

Identifier: DOID:0081432
Parent terms: is a microcephaly; is a syndrome; is a osteochondrodysplasia
Evidence codes: IEA electronic annotation

Associated genes (1):
- donson.L (downstream neighbor of SON L homeolog): implicated via orthology, IEA based on DONSON (Hsa)
